Gene set: GOBP_COPPER_ION_IMPORT
Species: Mus musculus
Database: MSigDB 2026.2.Mm, GO biological process
Description: copper ion import
Exact source: GO:0015677

Members (7):
Atp7a Atp7b Slc31a1 Slc31a2 Steap2 Steap3 Steap4
